Organism: Caenorhabditis elegans
Source: WormBase phenotype annotations

Genes whose perturbation gives this phenotype (1):
- egl-15 (Myoblast growth factor receptor egl-15;receptor protein-tyrosine kinase): (allele) WBPaper00000635

Phenotype: hermaphrodite sex muscle morphology variant
Any variation in the form, structure or composition of the muscles of the adult hermaphrodite reproductive system compared to control. In C. elegans hermaphrodites these muscles include the vulval and uterine muscles, located near the vulva in the midbody, which all derive from the M myoblast (Wormatlas).
Identifier: WBPhenotype:0001334
Parent terms: is a hermaphrodite reproductive system morphology variant
